# DDX3Y

Organism: Homo sapiens
Source: miEAA, NPInter mature

microRNAs (17):
- hsa-miR-135a-5p
- hsa-miR-3187-3p
- hsa-miR-1255a
- hsa-miR-33b-3p
- hsa-miR-373-3p
- hsa-miR-32-3p
- hsa-miR-221-3p
- hsa-miR-515-3p
- hsa-miR-548x-3p
- hsa-miR-3065-3p
- hsa-miR-519e-3p
- hsa-miR-186-3p
- hsa-miR-409-5p
- hsa-miR-155-3p
- hsa-miR-670-5p
- hsa-miR-4295
- hsa-miR-520e-3p
